microRNA set: Fas signaling pathway (GO:0036337)
Species: Mus musculus
Database: miEAA, GO Annotations indirect mature

microRNAs (2):
mmu-miR-23a-3p mmu-miR-23b-3p
